negative regulation of growth hormone secretion (GO:0060125)
Rattus norvegicus, miEAA, GO Annotations indirect mature

microRNAs (7):
- rno-miR-138-5p
- rno-miR-140-5p
- rno-miR-200a-3p
- rno-miR-292-5p
- rno-miR-34a-5p
- rno-miR-93-5p
- rno-miR-9a-5p
